Organism: Drosophila melanogaster
Source: FlyEnrichr library GO Biological Process GeneRIF
Set type: genes linked to the term through PubMed papers that mention both

Genes (9):
egr, scb, Fmr1, 192347, CaBP1, drpr, mTor, Src42A, if

Gene list: apoptotic cell clearance (GO:0043277)
